dATP diphosphatase activity
Escherichia coli K-12, Gene Ontology annotations

Catalysis of the reaction: dATP + H2O = dAMP + H+ + diphosphate.

Identifier: GO:0008828
Synonyms: 2-hydroxy-(d)ATP pyrophosphatase activity; 2-hydroxy-(deoxy)adenosine-triphosphate pyrophosphatase activity; dATP pyrophosphohydrolase activity
Parent terms: is a nucleoside triphosphate diphosphatase activity
Aspect: molecular function
Evidence codes: IBA biological aspect of ancestor; IDA direct assay; IEA electronic annotation

Genes annotated directly (1):
- nudB (dihydroneopterin triphosphate diphosphatase): enables, IDA PMID:17698004; IEA; IBA
